Gene list: MP:0003063 increased coping response
Species: Mus musculus
Database: Enrichr library MGI Mammalian Phenotype 2017
Set type: genes associated with a phenotype

Genes (21):
Adra2c, Chst3, Htr2c, Ppp1r9b, Pcdh17, Wfs1, Zzef1, Tac1, Lmtk3, Slc12a6, Zfp521, P2rx7, Nos1, St3gal4, Cer1, Pde1b, Oprm1, Adgrb2, Frzb, Pitx3, Uchl1
